BL4168 (DTL)
Homo sapiens, Harmonizome dataset NURSA Protein Complexes

Set type: protein complex
Association: protein-protein complex associations by identification of protein in complex recovered using IP-MS
Measurement: protein complex by immuno-precipitation followed by mass spectrometry

Genes (285):
ACAP2, ACTB, ACTC1, ACTG1, ACTG2, AHCY, AHNAK, ANLN, ANXA1, ANXA2, AP2B1, API5, ARHGAP9, ARHGEF2, ATAD5, ATR, B3GLCT, BDP1, BLM, CAND1, CARNMT1, CBX8, CCAR1, CCAR2, CCT2,
CCT3, CCT4, CCT5, CCT6A, CCT7, CCT8, CDK9, CEP170, CFL2, CKAP5, CLASP1, CLASP2, CNOT1, COIL, COP1, COPG1, COPS2, COPS3, COPS4, COPS5, COPS6, COPS7A, COPS8, COPZ1, CPSF1,
CSE1L, CSTB, CUL4A, CUL4B, DCD, DDB1, DDX17, DDX19A, DDX39A, DDX3Y, DDX46, DDX5, DDX52, DFFA, DIAPH3, DNAJA1, DNM2, DSP, DTL, DYNLL2, EEF1A1, EEF1A2, EEF2, EFTUD2, EHBP1L1,
EHMT1, EIF3F, EIF4A1, EIF4A2, EIF4A3, EIF4G1, ELF2, ELOA, ENO1, ENO3, ERCC5, EWSR1, FABP5, FAM161A, FEN1, FHL2, FNBP4, FUBP1, GAPDH, GAPVD1, GPI, GPS1, GTF2H2B, GTF2H3, GTF2H4,
GTF2I, H2AC7, HDAC1, HDLBP, HEATR1, HELLS, HLTF, HNRNPA1, HNRNPA2B1, HNRNPA3, HNRNPAB, HNRNPH2, HNRNPK, HNRNPM, HNRNPR, HNRNPU, HSD17B4, HSP90AA1, HSP90AB1, HSP90B1, HSPA1B, HSPA1L, HSPA2, HSPA4, HSPA5,
HSPA6, HSPA8, HSPB1, HSPBP1, HSPD1, IGFBP3, IPO7, IPO9, JUP, KCNH2, KIF11, KIF23, KIF2C, KIFC1, KPNB1, LDHA, LDHB, LMNA, MAD1L1, MAGED2, MATR3, MCTP2, MED23, MKI67, MOSPD2,
MSANTD2, MSH6, MYL6, MZT2B, NCAPG, NDRG1, NEDD1, NIBAN2, NOLC1, NONO, NPM1, NUMA1, NUP153, PARP1, PCBP1, PCBP2, PCNA, PDE9A, PDIA3, PDS5A, PFN1, PGK1, PHF8, PHGDH, PKM,
POLD1, POLDIP3, POLR1A, POLR1E, PPIA, PRC1, PRDX1, PRPF8, PSMA5, PSMB1, PTBP1, QKI, RACGAP1, RAD50, RAN, RANGAP1, RAVER1, RBBP7, RBM25, RBM33, RBM39, RFC1, RFC2, RFC3, RFC4,
RFC5, RIF1, RPLP0, RPRD2, RPS16, RPS3, RUVBL1, RUVBL2, S100A4, SCAF11, SCAF8, SEPTIN10, SEPTIN2, SEPTIN7, SEPTIN9, SET, SF3B1, SFPQ, SLC4A1, SLTM, SMC1A, SMC3, SNRNP200, SOD1, SP1,
SPAG5, SRP14, SYMPK, TAF10, TAF15, TAF9, TANC1, TARDBP, TBL3, TCOF1, TCP1, TGIF1, TMPO, TNPO2, TOP2A, TOP2B, TPI1, TPX2, TRIM21, TRIM28, TRIP13, TTK, TTN, TUBA1B, TUBA1C,
TUBA3E, TUBAL3, TUBB, TUBB2A, TUBB4B, TUBB6, TUBB7P, TUBG1, TUBG2, TUBGCP2, TUBGCP3, TUBGCP4, TUBGCP5, TUBGCP6, TXN, U2AF1, UBA52, UBAP2L, UBTF, UCP2, UNC45A, VIM, WASHC2A, WDR36, WDR91,
WTAP, XPO1, XRCC5, XRN1, YWHAG, YWHAZ, ZC3H18, ZC3HAV1, ZFR, ZNRD2
